Organism: Drosophila melanogaster
Source: Alliance of Genome Resources disease annotations
Evidence codes: IEA electronic annotation

Associated genes (1):
- Gnptab: implicated via orthology, IEA based on GNPTAB (Hsa), Gnptab (Mmu), gnptab (Dre)

Disease: mucolipidosis II alpha/beta
A mucolipidosis that is characterized by short stature, skeletal abnormalities, cardiomegaly, and developmental delay, caused by a defect in proper lysosomal enzyme phosphorylation and localization, which results in accumulation of lysosomal substrates, and that has material basis in homozygous or compound heterozygous mutation in the GNPTAB gene.
Identifier: DOID:0080070
Synonyms: ICD; I-cell disease; I-cell diseases; inclusion-cell disease; mcolipidosis II alpha/beta; ML II
Parent terms: is a mucolipidosis; is a glycoproteinosis; is a Multiple Abnormalities
